Organism: Macaca mulatta
Source: Gene Ontology annotations
Aspect: biological process
Evidence codes: IBA biological aspect of ancestor; IEA electronic annotation

Genes annotated directly (1):
- TMEM35A (transmembrane protein 35A): involved in, IBA; IEA

Genes annotated directly: involved in, IEA (10):
- AKT1 (AKT serine/threonine kinase 1)
- CACHD1 (cache domain containing 1)
- GPD1L (glycerol-3-phosphate dehydrogenase 1 like)
- HSP90AB1 (heat shock protein 90 alpha family class B member 1)
- MAP1A (microtubule associated protein 1A)
- RANGRF (RAN guanine nucleotide release factor)
- RIC3 (RIC3 acetylcholine receptor chaperone)
- SNX33 (sorting nexin 33)
- STX3 (syntaxin 3)
- TNF (tumor necrosis factor)

GO term: positive regulation of protein localization to cell surface
Any process that activates or increases the frequency, rate or extent of protein localization to the cell surface.
Identifier: GO:2000010
Synonyms: positive regulation of protein localisation at cell surface; positive regulation of protein localization at cell surface
Parent terms: is a positive regulation of protein localization; is a regulation of protein localization to cell surface
Regulates: positively regulates protein localization to cell surface
